Organism: Homo sapiens
Source: Enrichr library Rare Diseases AutoRIF Gene Lists
Set type: genes associated with a disease
Resource: https://amp.pharm.mssm.edu/geneshot/

Genes (158):
ABO, ABR, ACE, ADA, ADAR, AFP, AGA, AHR, AIDA, ANG, APC, APOBEC3G, APP, ASL, ATM, B2M, BAD, BCR, BOLL, BST2, BTN2A1, BTN3A3, C2, C3, C5,
C6, CA2, CAD, CAPS, CASP3, CASP4, CAST, CCR7, CD14, CD19, CD2, CD209, CD27, CD28, CD38, CD4, CD46, CD69, CEACAM5, CFP, CIC, COIL, CPD, CPE, CRP,
CXCL10, CYP3A4, CYP3A5, DDB1, DHX58, DLD, DPT, EPO, F2, FRY, FURIN, GAL, GALE, GLA, GPI, GPT, HDC, HEXA, HLA-A, HLA-B, HLA-DPB1, HLA-DQB1, HLA-DRB1, HP, ICAM1,
IDS, IFIH1, IFNAR2, IFNG, IKBKB, IL10, IL10RB, IL2RA, IL4R, IL6, INS, INVS, IRF1, IRF3, ITCH, JAK1, KIT, KLHL27, KY, MAG, MAK, MAL, MANEA, MARCO, MBP,
MCC, MECP2, MIA, MIF, MOS, MSC, MTOR, MX1, NAV1, NODAL, NPC1, NPS, NRL, NUCLEOLIN, PALM, PDF, PFAS, PIP, PLK1, POLE, POLK, POMC, PRKN, PRNT, PTS,
PVR, RELN, REN, RHO, RIGI, SARS1, SCN1A, SCN2A, SCT, SP1, SPR, SRC, SRI, STAR, STAT1, STAT2, STAT3, STS, TAP1, TAP2, TBK1, TGFB1, TLE5, TLR2, TLR3,
TLR4, TNF, TST, TYR, UBC, UBE3A, VIP, VPS4A

Gene list: Mumps
